Organism: Mus musculus
Source: miEAA, miRTarBase mature

microRNAs (5):
mmu-miR-329-3p, mmu-miR-362-3p, mmu-miR-466f-3p, mmu-miR-466i-3p, mmu-miR-467f

microRNA set: Msr1
